Organism: Drosophila melanogaster
Source: FlyEnrichr library GO Biological Process GeneRIF
Set type: genes linked to the term through PubMed papers that mention both

Genes (12):
192347, Desat1, dhd, dwg, eEF1alpha1, Gclc, Gp93, grau, Hsc70-4, Mst77F, ProtB, ZIPIC

Set: cysteine biosynthetic process (GO:0019344)
